malaria
Rattus norvegicus, Alliance of Genome Resources disease annotations

A parasitic protozoa infectious disease characterized as a vector-borne infectious disease caused by the presence of protozoan parasites of the genus Plasmodium in the red blood cells, transmitted from an infected to an uninfected individual by the bite of anopheline mosquitoes, and characterized by periodic attacks of chills and fever that coincide with mass destruction of blood cells and the release of toxic substances by the parasite at the end of each reproductive cycle.

Identifier: DOID:12365
Synonyms: ICAM1-RELATED CONDITION; induced malaria; MALS; marsh fever; NCR3-RELATED CONDITION; NOS2-RELATED CONDITION
Parent terms: is a parasitic infectious disease; is a parasitic protozoa infectious disease
Child terms with annotated genes: Plasmodium vivax malaria (1); Plasmodium falciparum malaria (22); cerebral malaria (2)
Evidence codes: IEA electronic annotation; IEP expression pattern

Associated genes (37):
- Icam1 (intercellular adhesion molecule 1): implicated via orthology, IEA based on Icam1 (Mmu); IEA based on ICAM1 (Hsa)
- Foxp3 (forkhead box P3): marker via orthology, IEA based on FOXP3 (Hsa)
- Slc19a1 (solute carrier family 19 member 1): implicated via orthology, IEA based on SLC19A1 (Hsa)
- Tnf (tumor necrosis factor): implicated via orthology, IEA based on TNF (Hsa)
- Slc4a1 (solute carrier family 4 member 1 (Diego blood group)): implicated via orthology, IEA based on SLC4A1 (Hsa)
- Ncr3 (natural cytotoxicity triggering receptor 3): implicated via orthology, IEA based on NCR3 (Hsa)
- Cr1l (complement C3b/C4b receptor 1 like): implicated via orthology, IEA based on CR1 (Hsa)
- Ackr1 (atypical chemokine receptor 1 (Duffy blood group)): implicated via orthology, IEA based on ACKR1 (Hsa)
- Ifng (interferon gamma): implicated via orthology, IEA based on Ifng (Mmu)
- Cish (cytokine inducible SH2-containing protein): implicated via orthology, IEA based on CISH (Hsa)
- Ephb3 (Eph receptor B3): marker, IEP PMID:25784101
- Procr (protein C receptor): marker via orthology, IEA based on PROCR (Hsa)
- Gypc (glycophorin C): implicated via orthology, IEA based on GYPC (Hsa)
- Abcb1a (ATP binding cassette subfamily B member 1A): implicated via orthology, IEA based on ABCB1 (Hsa)
- Kir3dl1 (killer cell immunoglobulin like receptor, three Ig domains and long cytoplasmic tail 1): implicated via orthology, IEA based on KIR3DL1 (Hsa), KIR3DS1 (Hsa)
- Trem1 (triggering receptor expressed on myeloid cells 1): marker via orthology, IEA based on TREM1 (Hsa)
- G6pd (glucose-6-phosphate dehydrogenase): implicated via orthology, IEA based on G6PD (Hsa)
- Hbb-bt (hemoglobin, beta adult t chain): implicated via orthology, IEA based on HBB (Hsa)
- Tirap (TIR domain containing adaptor protein): implicated via orthology, IEA based on TIRAP (Hsa)
- Cd163 (CD163 molecule): marker via orthology, IEA based on CD163 (Hsa)
- Cbs (cystathionine beta synthase): implicated via orthology, IEA based on CBS (Hsa)
- Apoe (apolipoprotein E): implicated via orthology, IEA based on APOE (Hsa)
- Fcgr2a (Fc gamma receptor 2A): implicated via orthology, IEA based on FCGR2A (Hsa)
- Fcgr2al1 (Fc gamma receptor 2A like 1): implicated via orthology, IEA based on FCGR2A (Hsa)
- Nos2 (nitric oxide synthase 2): implicated via orthology, IEA based on NOS2 (Hsa)
- Gypa (glycophorin A): implicated via orthology, IEA based on GYPA (Hsa), GYPB (Hsa)
- Hbbl1 (hemoglobin subunit beta like 1): implicated via orthology, IEA based on HBB (Hsa)
- Abcb1b (ATP-binding cassette, sub-family B member 1B): implicated via orthology, IEA based on ABCB1 (Hsa)
- Ank1 (ankyrin 1): implicated via orthology, IEA based on Ank1 (Mmu)
- Hbb-b1 (hemoglobin, beta adult major chain): implicated via orthology, IEA based on HBB (Hsa)
- Ctla4 (cytotoxic T-lymphocyte-associated protein 4): marker via orthology, IEA based on CTLA4 (Hsa)
- Tbx21 (T-box transcription factor 21): marker via orthology, IEA based on TBX21 (Hsa)
- Pklr (pyruvate kinase L/R): implicated via orthology, IEA based on PKLR (Hsa); IEA based on Pklr (Mmu)
- Cd36 (CD36 molecule): implicated via orthology, IEA based on CD36 (Hsa)
- Fcgr2b (Fc gamma receptor 2B): implicated via orthology, IEA based on FCGR2B (Hsa), Fcgr2b (Mmu)
- Hmox1 (heme oxygenase 1): implicated via orthology, IEA based on Hmox1 (Mmu)
- Aqp4 (aquaporin 4): implicated via orthology, IEA based on Aqp4 (Mmu)

Further genes annotated to more specific terms (20):
Abo, Abo2, Abo3, Ace2, Adamts13, Cast, Ccl4, Cyp2c24, Cyp2c55, Cyp2c6, Cyp2c66, Gstp1, Hp, Il10, Il13, Mbl2, Mir146a, Nrg1, RT1-B, RT1-Bb
